Organism: Homo sapiens
Source: Enrichr library Rummagene signatures
Set type: gene sets mined from supplementary tables of open-access papers
Resource: https://rummagene.com/

Labelled up (161):
ACTG2, ADAM12, ADAM19, ADAMTS10, ADAMTS13, AK4, AK4P3, ALDH1L2, AMTN, ANGPTL4, ANKH, ANKRD37, AQP1, ARRDC3, ARRDC4, ASNS, ASPN, ATF3, BGN, BHLHE40, BMP2, CBS, CCN2, CDH11, CHAC1,
CMKLR1, CMTM3, COL10A1, COL14A1, COL16A1, COL18A1, COL1A1, COL1A2, COL27A1, COL3A1, COL4A1, COL4A2, COL5A1, COL5A2, COL7A1, CRABP2, CRLF1, CRTC1, CSF1R, CSRP3, DACT1, DDIT4, DIXDC1, DNM3, DPT,
DSP, DUSP1, DUSP6, ECM2, EGR1, EPHB2, F2RL1, FIBCD1, FIBIN, FNDC1, FOS, FOSB, FOXS1, GABRE, GDF15, GJA1, GXYLT2, HAPLN1, HES1, HMCN1, IER2, IGSF1, INHBA, ISLR, ITGA7,
KCNMB4, KDM5B, KDM7A, KLF10, KRT19, KRT86, LBH, LFNG, LMNTD2, LRRC15, LRRC17, LSP1, LTBP2, MARCKSL1, MGP, MMP11, MRC2, MYBPH, NAMPT, NAV1, NFKBIZ, NOX4, NR1D1, NREP, NTM,
NUPR1, P4HA1, PAQR6, PDGFRB, PDLIM4, PFKFB3, PIM1, PLAT, PLAU, PLPP4, PMEPA1, PODNL1, POLM, POSTN, PPIC, PRDM1, PRR5L, PRRT2, PSAT1, RARRES2, RGS2, SEC31B, SERPINH1, SERTAD4, SIK1,
SLC14A1, SLC1A3, SMAD7, SNAI1, SNED1, SOX4, SOX9, SPAG4, SPARC, SPECC1, ST8SIA4, SULF1, SYT14, TAGLN, TCF4, TET1, TET2, TGFBI, TMEM217, TMEM217B, TNC, TNFAIP6, TNS1, TRA2B, TRIB1,
TRIB2, TSHZ3, TSPO2, TXNIP, UCN2, UNC5B, VCAN, VEGFA, WFDC3, ZMYM2, ZSWIM4

Gene list: PMC4533790-13287 2015 123 MOESM2 ESM.xlsx-Up Common Sorted BT20 And MCF7-Unnamed 2
Study: PMC4533790
